# positive regulation of JNK cascade (GO:0046330)

Organism: Danio rerio
Source: FishEnrichr library GO Biological Process 2018
Set type: genes annotated to a Gene Ontology biological process

Genes (11):
- ankrd6b (ankyrin repeat domain 6b)
- axin1 (axin 1)
- dusp22a (dual specificity phosphatase 22a)
- dusp22b (dual specificity phosphatase 22b)
- edar (ectodysplasin A receptor)
- LOC568110
- sash1a (SAM and SH3 domain containing 1a)
- sash1b (SAM and SH3 domain containing 1b)
- tnfrsf19 (tumor necrosis factor receptor superfamily, member 19)
- wnt7aa (wingless-type MMTV integration site family, member 7Aa)
- wnt7ba (wingless-type MMTV integration site family, member 7Ba)
